myo-inositol:proton symporter activity
Candida albicans SC5314, Gene Ontology annotations

Enables the transfer of a solute or solutes from one side of a membrane to the other according to the reaction: myo-inositol(out) + H+(out) = myo-inositol(in) + H+(in).

Identifier: GO:0005366
Synonyms: myo-inositol:hydrogen symporter activity
Parent terms: is a myo-inositol transmembrane transporter activity; is a solute:proton symporter activity
Aspect: molecular function
Evidence codes: IBA biological aspect of ancestor

Genes annotated directly (1):
- ITR1 (myo-inositol transporter): enables, IBA
